Gene set: PMC7503842 F2
Species: Homo sapiens
Database: Enrichr library PFOCR Pathways 2023
Study: PMC7503842
Set type: genes read from a pathway figure of a published paper
Resource: https://pfocr.wikipathways.org/

Genes (10):
- AXIN2 (axin 2)
- BMP4 (bone morphogenetic protein 4)
- CD27 (CD27 molecule)
- CD70 (CD70 molecule)
- CD82 (CD82 molecule)
- CDH2 (cadherin 2)
- FOXM1 (forkhead box M1)
- MSC (musculin)
- MYC (MYC proto-oncogene, bHLH transcription factor)
- SIX1 (SIX homeobox 1)
